Disease: Intestinal Neoplasms
Species: Rattus norvegicus
Database: Rat Genome Database disease ontology annotations
Description: Tumors or cancer of the INTESTINES.
Identifier: DOID:9002245
Synonyms: Cancer of Intestines; Cancer of the Intestines; Intestinal Neoplasm; Intestines Neoplasm; Intestines Neoplasms
Parent terms: is a intestinal disease; is a Gastrointestinal Neoplasms
Child terms with annotated genes: intestinal cancer (4203); intestinal benign neoplasm (55); Duodenal Neoplasms (2); Cecal Neoplasms (8); Intestinal Carcinoid Tumors (1); Gastro-Enteropancreatic Neuroendocrine Tumor (19); Colorectal Neoplasms (4470)
Further genes annotated only to more specific terms: 4467
Evidence codes: IMP mutant phenotype; ISO sequence orthology

Genes annotated directly (24):
- Fen1 (flap structure-specific endonuclease 1): disease progression, ISO PMID:12119409
- Muc2 (mucin 2, oligomeric mucus/gel-forming): ISO from CTD PMID:12468628
- Gsk3b (glycogen synthase kinase 3 beta): treatment, ISO PMID:24670930
- Nr1h4 (nuclear receptor subfamily 1, group H, member 4): ISO from CTD PMID:23178280
- Cdkn1a (cyclin-dependent kinase inhibitor 1A): ISO PMID:11212250; ISO from CTD PMID:11535846
- Bcl2 (BCL2, apoptosis regulator): ISO from CTD PMID:10223192
- Pcsk5 (proprotein convertase subtilisin/kexin type 5): ISO PMID:19737405
- Apc (APC regulator of WNT signaling pathway): IMP PMID:17360473; ISO from CTD PMID:14706516; ISO PMID:16959882; 1 more
- Copa (coat protein complex I subunit alpha): ISO from CTD PMID:42286202
- Mcl1 (MCL1 apoptosis regulator, BCL2 family member): ISO PMID:32179094
- Map3k8 (mitogen-activated protein kinase kinase kinase 8): ISO PMID:23064365
- Kcnq1 (potassium voltage-gated channel subfamily Q member 1): ISO from CTD PMID:23975432
- Xpa (XPA, DNA damage recognition and repair factor): ISO from CTD PMID:16962818
- Runx1 (RUNX family transcription factor 1): ISO PMID:22171576
- Prkca (protein kinase C, alpha): ISO from CTD PMID:11983831
- Cdkn1b (cyclin-dependent kinase inhibitor 1B): ISO from CTD PMID:24185511
- Mapk8 (mitogen-activated protein kinase 8): ISO PMID:17591974 | treatment, ISO PMID:23327547
- Prkcd (protein kinase C, delta): ISO from CTD PMID:11983831
- Bax (BCL2 associated X, apoptosis regulator): ISO from CTD PMID:12663524
- Pla2g2a (phospholipase A2 group IIA): ISO PMID:19037975
- Ctnnb1 (catenin beta 1): ISO from CTD PMID:10223192
- Apc<Pirc>: IMP PMID:17360473
- Cdh2 (cadherin 2): ISO PMID:7502046
- Mbd4 (methyl-CpG binding domain 4 DNA glycosylase): severity, ISO PMID:12130785
